Signature: Leukemia_Bomben07_11genes
Species: Homo sapiens
Database: GeneSigDB
Description: Table S2. Representative gene ontology categories relatively enriched comparing IGHV3-21 versus non IGHV3-21 CLLs * gene ontology (GO) categories with significantly enriched gene numbers have been determined by assaying the gene set of interest  i.e. the 122 genes found to be differentially expressed in IGHV3-21 vs non-IGHV3-21 CLLs  with two web-based bioinformatics tools for global analysis of gene function  i.e. “Onto-Express” (OE) and “Gene-Ontology Tree Machine” (GOTM); † genes names are those reported in the Operon 2.0 GAL (gene array layout) file; if possible  gene names were updated according to the “Onto-Translate” and “Onto-Miner” tools available in the context of the ”Onto-Tools” open access software suite for analysis of microarray dataset (http://vortex.cs.wayne.edu/Projects.html); ‡ UP/DOWN  upregulated/down-regulated in IGHV3-21 CLLs  as reported in Fig. 5A and Table S1; § the “Onto-Express” (OE) tool is available in the context of the “Onto-Tools” open access software suite for analysis of microarray dataset; ? the “Gene-Ontology Tree Machine” (GOTM) bioinformatics tool is available online (http://genereg.ornl.gov/gotm/); ¶ also identified in the GO category “Regulation of programmed cell death”; # also identified in the GO category “Positive regulation of cell proliferation”.
Tissue: Leukemia
Study organism: Human
Platform: OPERON_HUMANv2
Source paper: PMID 17148579, TableS21

Genes (11):
PMP22, TGFB2, GHRHR, ABI1, BRCA1, RUNX1, VIPR1, RERG, HSD17B3, RND1, CYP3A5
